Organism: Xenopus tropicalis
Source: Gene Ontology annotations
Aspect: biological process
Evidence codes: IBA biological aspect of ancestor

Genes annotated directly (1):
- gars1 (glycyl-tRNA synthetase 1): involved in, IBA

GO term: mitochondrial glycyl-tRNA aminoacylation
The process of coupling glycine to glycyl-tRNA in a mitochondrion, catalyzed by glycyl-tRNA synthetase. In tRNA aminoacylation, the amino acid is first activated by linkage to AMP and then transferred to either the 2'- or the 3'-hydroxyl group of the 3'-adenosine residue of the tRNA.
Identifier: GO:0070150
Parent terms: is a glycyl-tRNA aminoacylation; is a tRNA aminoacylation for mitochondrial protein translation
